microRNA set: positive regulation of adherens junction organization (GO:1903393)
Species: Homo sapiens
Database: miEAA, GO Annotations indirect mature

microRNAs (63):
hsa-let-7b-5p, hsa-miR-106b-5p, hsa-miR-1237-3p, hsa-miR-1248, hsa-miR-128-3p, hsa-miR-142-3p, hsa-miR-148a-3p, hsa-miR-17-5p, hsa-miR-193b-5p, hsa-miR-20a-5p, hsa-miR-20b-5p, hsa-miR-216a-3p, hsa-miR-221-3p, hsa-miR-222-5p, hsa-miR-24-3p, hsa-miR-27a-3p, hsa-miR-27a-5p, hsa-miR-27b-3p, hsa-miR-298, hsa-miR-3074-5p, hsa-miR-3143, hsa-miR-3158-5p, hsa-miR-3170, hsa-miR-320a-3p, hsa-miR-320b,
hsa-miR-320c, hsa-miR-320d, hsa-miR-33b-3p, hsa-miR-3614-3p, hsa-miR-3619-3p, hsa-miR-3681-3p, hsa-miR-371a-3p, hsa-miR-371b-3p, hsa-miR-4429, hsa-miR-4473, hsa-miR-4671-3p, hsa-miR-4684-5p, hsa-miR-4691-5p, hsa-miR-4722-3p, hsa-miR-4724-3p, hsa-miR-4731-5p, hsa-miR-513a-5p, hsa-miR-515-3p, hsa-miR-519d-3p, hsa-miR-519e-3p, hsa-miR-520f-5p, hsa-miR-543, hsa-miR-591, hsa-miR-6512-3p, hsa-miR-660-3p,
hsa-miR-6720-5p, hsa-miR-6727-3p, hsa-miR-6743-3p, hsa-miR-6747-3p, hsa-miR-6749-3p, hsa-miR-6792-3p, hsa-miR-6849-3p, hsa-miR-6855-5p, hsa-miR-6868-3p, hsa-miR-7152-5p, hsa-miR-7155-5p, hsa-miR-93-5p, hsa-miR-942-5p
